# Mental retardation microcephaly unusual facies

Organism: Homo sapiens
Source: Enrichr library Rare Diseases AutoRIF ARCHS4 Predictions
Set type: genes associated with a disease
Resource: https://amp.pharm.mssm.edu/geneshot/

Genes (200):
AAK1, ACOT11, ACSF3, ADAMTSL3, AGO2, AKAP13, AL023806.1, ALMS1, ALPK1, ANKFY1, ANKLE1, ANKLE2, ANKRD44, AP000347.2, AP000769.1, APOL4, ARID1A, ARID1B, ARL17A, ASPA, ASTN2, ATM, ATP8A1, ATP9B, ATXN7,
B4GALNT2, BDP1, BIRC6, BLOC1S6, BLTP1, BOD1L1, CA5B, CCDC125, CCDC57, CDH16, CEP350, CFLAR, CHD2, CHD3, CICP14, CLASP1, CLK3, CLN5, CPLANE1, CREBBP, CRYBG3, CTD-2182N23.1, CUL9, CYB5R4, CYB5R5,
DDHD1, DDX17, DNHD1, DNM1P47, DYNC1H1, ENOSF1, EP300, EP400, ERVW-1, FAM228B, FAM241A, FOXE1, FOXK1, FRK, FRYL, FSIP2, FTO, HAPSTR1, HECTD4, HELB, HELZ, HERC1, HERC2, HIPK1, HIPK2,
HTT, HUWE1, INTU, IYD, KANSL1L, KAT6A, KCNJ16, KIAA1328, KMT2A, KMT2C, KMT2D, KYNU, LIMD1, LNPEP, LRRC37A4P, LYST, MACF1, MAVS, MBD5, MDM4, MED13, MED13L, MGA, MICAL3, MIPOL1,
MPV17L, MTCL2, MTRFR, MYCBP2, NEDD4, NF1, NFAT5, NOPCHAP1, NPLOC4, NR2C2, NSD1, NUMA1, OGT, OLA1P3, PAX8, PCNT, PCNX1, PCSK7, PFN1P2, PHF12, PLCG2, POGZ, POLE, POLR1A, POLR2J3,
PRPF8, PRRC2B, RAI1, RALGAPA2, RASEF, RBM33, RBM5, REL, REV3L, RLIM, RNF169, RNF213, RP11-10O17.1, RP11-124L9.2, RP11-455G16.1, RPAP2, RREB1, SFT2D2, SHPRH, SLC26A4, SLC26A7, SLFN12L, SMARCC2, SMG1, SMG1P1,
SMG1P3, SPATA6L, SPEN, SPG11, SPTAN1, SPTBN1, SRCAP, SRRM2, STARD9, STK4, SULT1B1, SYNE1, SYNE2, SZT2, TACC1, TAF1, TET2, THADA, TIGD1, TMEM212, TMEM45A, TPO, TRAPPC10, TRIM56, TRIP12,
TRRAP, TSHR, UBR4, UNC80, USP24, USP34, UTRN, VPS13C, VPS13D, WASH5P, WDFY3, WDPCP, WNK1, WTIP, XRCC2, YLPM1, ZBTB37, ZC3H11D, ZFYVE26, ZNF276, ZNF37A, ZNF37BP, ZNF445, ZNF609, ZNF704
